Gene list: Tyrosinemia type 2
Species: Homo sapiens
Database: Enrichr library Rare Diseases AutoRIF Gene Lists
Set type: genes associated with a disease
Resource: https://amp.pharm.mssm.edu/geneshot/

Genes (77):
- SLC5A5 (solute carrier family 5 member 5)
- NEIL2 (nei like DNA glycosylase 2)
- BCL2L1 (BCL2 like 1)
- KEAP1 (kelch like ECH associated protein 1)
- OGG1 (8-oxoguanine DNA glycosylase)
- TTPA (alpha tocopherol transfer protein)
- NUCLEOLIN (nucleolin multifunctional protein)
- HCCS (holocytochrome c synthase)
- AHR (aryl hydrocarbon receptor)
- CAST (calpastatin)
- MTOR (mechanistic target of rapamycin kinase)
- CYP1A1 (cytochrome P450 family 1 subfamily A member 1)
- CASP3 (caspase 3)
- CASP8 (caspase 8)
- ABO (ABO, alpha 1-3-N-acetylgalactosaminyltransferase and alpha 1-3-galactosyltransferase)
- NEIL1 (nei like DNA glycosylase 1)
- FAHD2A (fumarylacetoacetate hydrolase domain containing 2A)
- ABCB11 (ATP binding cassette subfamily B member 11)
- CA2 (carbonic anhydrase 2)
- EBP (EBP cholestenol delta-isomerase)
- ALAD (aminolevulinate dehydratase)
- CASP9 (caspase 9)
- EPCAM (epithelial cell adhesion molecule)
- FH (fumarate hydratase)
- TTR (transthyretin)
- CYP1A2 (cytochrome P450 family 1 subfamily A member 2)
- TFR2 (transferrin receptor 2)
- FES (FES proto-oncogene, tyrosine kinase)
- CBS (cystathionine beta-synthase)
- HGD (homogentisate 1,2-dioxygenase)
- BAD (BCL2 associated agonist of cell death)
- MAK (male germ cell associated kinase)
- MAT1A (methionine adenosyltransferase 1A)
- FAS (Fas cell surface death receptor)
- TAT (tyrosine aminotransferase)
- GCLC (glutamate-cysteine ligase catalytic subunit)
- MOS (MOS proto-oncogene, serine/threonine kinase)
- SST (somatostatin)
- PTPRC (protein tyrosine phosphatase receptor type C)
- RELA (RELA proto-oncogene, NF-kB subunit)
- SMAD7 (SMAD family member 7)
- FOXM1 (forkhead box M1)
- LIF (LIF interleukin 6 family cytokine)
- CTNS (cystinosin, lysosomal cystine transporter)
- LGR5 (leucine rich repeat containing G protein-coupled receptor 5)
- SRM (spermidine synthase)
- KIT (KIT proto-oncogene, receptor tyrosine kinase)
- NFE2L2 (NFE2 like bZIP transcription factor 2)
- DDIT3 (DNA damage inducible transcript 3)
- UBE3A (ubiquitin protein ligase E3A)
- RSPO1 (R-spondin 1)
- FAH (fumarylacetoacetate hydrolase)
- GCLM (glutamate-cysteine ligase modifier subunit)
- GPI (glucose-6-phosphate isomerase)
- CCNO (cyclin O)
- HMOX1 (heme oxygenase 1)
- HAMP (hepcidin antimicrobial peptide)
- HEBP1 (heme binding protein 1)
- RAG2 (recombination activating 2)
- ITCH (itchy E3 ubiquitin protein ligase)
- TYR (tyrosinase)
- CIC (capicua transcriptional repressor)
- ERCC1 (ERCC excision repair 1, endonuclease non-catalytic subunit)
- SP1 (Sp1 transcription factor)
- CDKN1B (cyclin dependent kinase inhibitor 1B)
- HPD (4-hydroxyphenylpyruvate dioxygenase)
- POLE (DNA polymerase epsilon, catalytic subunit)
- NTHL1 (nth like DNA glycosylase 1)
- AHCY (adenosylhomocysteinase)
- CDK2 (cyclin dependent kinase 2)
- DDC (dopa decarboxylase)
- NQO1 (NAD(P)H quinone dehydrogenase 1)
- GNMT (glycine N-methyltransferase)
- GSTZ1 (glutathione S-transferase zeta 1)
- CDKN1A (cyclin dependent kinase inhibitor 1A)
- AFP (alpha fetoprotein)
- SLC25A13 (solute carrier family 25 member 13)
